Relations of Homo sapiens MFSD6 in curated interaction databases, through Pathway Commons

MFSD6 interacts with ADIPOQ (IntAct/BioGRID) [PMID 32296183]; ALG8 (IntAct/BioGRID) [PMID 32296183]; APH1A (IntAct/BioGRID) [PMID 32296183]; APOL3 (IntAct/BioGRID) [PMID 32296183]; AQP7 (IntAct/BioGRID) [PMID 32296183]; C19orf18 (IntAct/BioGRID) [PMID 32296183]; CD79A (IntAct/BioGRID) [PMID 32296183]; CYB5R3 (IntAct/BioGRID) [PMID 32296183]; EBP (IntAct/BioGRID) [PMID 32296183]; ERGIC3 (IntAct/BioGRID) [PMID 32296183]; GJA8 (IntAct/BioGRID) [PMID 32296183]; GJB2 (IntAct/BioGRID) [PMID 32296183]; GPR152 (IntAct/BioGRID) [PMID 32296183]; GPR42 (IntAct/BioGRID) [PMID 32296183]; GPX8 (IntAct/BioGRID) [PMID 32296183]; LY6E (IntAct/BioGRID) [PMID 32296183]; MFSD4B (IntAct/BioGRID) [PMID 32296183]; NKG7 (IntAct/BioGRID) [PMID 32296183]; PDCD1LG2 (IntAct/BioGRID) [PMID 32296183]; RHOC (BioGRID) [PMID 31871319]; RHOJ (BioGRID) [PMID 31871319]; SELENOK (IntAct/BioGRID) [PMID 32296183]; SGPL1 (IntAct/BioGRID) [PMID 32296183]; SHISAL1 (IntAct/BioGRID) [PMID 32296183]; SLC10A1 (IntAct/BioGRID) [PMID 32296183].
MFSD6 interacts with SLC10A6 (IntAct/BioGRID) [PMID 32296183]; SLC16A2 (BioGRID) [PMID 32296183]; SLC18A1 (IntAct/BioGRID) [PMID 32296183]; SLC39A2 (IntAct/BioGRID) [PMID 32296183]; SMIM1 (IntAct/BioGRID) [PMID 32296183]; SSMEM1 (IntAct/BioGRID) [PMID 32296183]; STX12 (IntAct/BioGRID) [PMID 32296183]; SYNDIG1 (IntAct/BioGRID) [PMID 32296183]; TMEM179B (IntAct/BioGRID) [PMID 32296183]; TMEM237 (IntAct/BioGRID) [PMID 32296183]; TMEM242 (IntAct/BioGRID) [PMID 32296183]; TMEM258 (IntAct/BioGRID) [PMID 32296183]; TMPRSS2 (IntAct) [PMID 32296183]; TSPO2 (IntAct/BioGRID) [PMID 32296183]; UBA1 (IntAct) [PMID 25260751]; UBE2N (IntAct) [PMID 25260751]; UBE2V1 (IntAct) [PMID 25260751]; VIRMA (BioGRID) [PMID 29507755].